Organism: Homo sapiens
Source: ChEA3 tissue library, urinary
Content: genes co-expressed with the factor in samples of this tissue

Co-expressed genes (300):
NUP188 UHRF1 IPO4 NOC2L RUVBL2 PKN3 SLC10A4 LHX2 RAC3 PRMT5 CAD VGLL2 TFDP1 DHX30 KATNB1 LMNB2 MYBL2 ESX1 ESPL1 DNMT1 SLC35F1 DNAAF5 GEMIN4 WDR5 INCENP
CDKN2A DLX1 CCT3 TTLL12 ENTR1 FSD1 NKX3-2 NEUROG2 RHOQP1 MYBBP1A RAD54L RNF40 TRIP13 PLK1 THOP1 FBL POLD1 PUSL1 CHAF1A MCM2 NCAPD2 FARSA ATAD3A DCLRE1B UBQLN4
CDKN2C PDCD2L RCC1 MCIDAS MAP6D1 SLAIN1 TARS2 TCOF1 ZWINT NPTX1 GTSE1 AARS2 COCH EFTUD2 SIGMAR1 TMEM74 PFAS SF3A3 FZD9 CDC20 SMG5 RAVER1 KCNQ5 SSRP1 TOB2P1
SENP3 ISL2 UBE2S PDXP PA2G4 CDC45 SNX18P7 SLC35D3 C9orf40 NCAPD3 KMT5A CTPS1 WNT10B TMEM201 EN2 RANGAP1 WRAP73 GRK6 MCM7 BYSL KRI1 NUP62 EIF4G1 DPF1 TOE1
ARMC6 KPNB1 POLE3 ERCC2 RRM1 NCDN ELOVL2 TUBG1 NUP153 CAND2 DARS2 NCAPH ORC1 RFC5 ADAM11 DHX37 IRAK1 XRCC3 GTPBP3 PPAN SUPT16H PM20D2 CCT7 DAXX VARS1
XPO5 PPP5C POU4F1 NLE1 CCNF CDCA4 NDC1 CDCA8 SMPD4 GATA4 KIFC1 SF3A1 PARP1 NOP2 ENTREP3 MKX PRC1 PRRT4 LINC02693 MAZ SLC25A19 RP11-573D15.1 MCM4 H2AX IPO5
AL021546.6 ANKRD63 SP9 EEF2 EXOSC5 KIF20A ZMYND19 UBE2O CDK16 HASPIN NKRF TOMM40 FOXM1 GTF3C5 SLC6A15 FEN1 PSMD3 EIF3B KIF2C DHX16 GEMIN5 DPH2 IFRD2 EXOSC10 CDCA7
MRPL37 PDCD2 PIP5K1A MTHFD1 ADISSP ILF2 MCMBP NT5DC2 KCNB2 ELAVL2 ARHGDIG ERCC3 NKX2-5 POLR1B FOXG1 PRCC IGF2BP1 MCM3 KHSRP POMGNT2 IQGAP3 TIMELESS ZNF689 TAF5 YDJC
AC243734.1 RAET1K CDT1 MCM6 CEP85 REXO4 TTK CHD1L PPM1E CDC25A EDC4 PAX3 TAF5L MED24 UBR7 SAE1 ELOVL4 HMGN2 RPA2 SNRPA KIF4A SETD1A RNF220 KLHDC3 SNRNP200
FAF1 MCM10 NCAPG GBX1 LBR UBA2 CDCA5 LBX1 E2F1 PPM1G CCT5 NAA10 DDX54 CEP72 LMNB1 CKAP5 TRIM9 EXO1 TROAP ALYREF AP3D1 RACK1 EME1 NUP133 REEP2
WDR18 RUMY2 CKAP2 DEPDC1 POLR3H SAC3D1 RECQL4 CLSPN HROB C1QBP MCM5 TRIM28 NPAS1 SCML2 DTL POLA2 SNRNP40 BIRC5 ULBP3 GTF3C1 UCK2 HOXD13 TSR1 RASL10B TARS1
DPYSL5 USP39 RP11-424C20.2 LRWD1 LIN9 SMG8 DDX12P SGTA GATAD2A DLX4 BLM TENM3 SLC7A1 RP11-564D11.3 ADCY3 AURKB HCFC1 CDC7 TPX2 ABCB10 TIGD3 PCGF6 NPPC ATP5MF-PTCD1 PTBP1

Transcription factor: PRDM13 (PR/SET domain 13)
